# Anterior cell, Skin

Organism: Homo sapiens
Source: CellMarker 2.0
Tissue: Skin
Condition: normal

Marker genes (3):
- DLX5 (distal-less homeobox 5): experiment (PMID 32494013)
- PAX6 (paired box 6): experiment (PMID 32494013)
- SIX1 (SIX homeobox 1): experiment (PMID 32494013)

Papers: Hair-bearing human skin generated entirely from pluripotent stem cells. Nature 2020 (PMID 32494013)
